# histidine metabolism

Organism: Homo sapiens
Source: Harmonizome dataset KEGG Pathways
Set type: pathway
Association: protein-pathway associations from curated pathways
Measurement: association by literature curation

The chemical reactions and pathways involving histidine, 2-amino-3-(1H-imidazol-4-yl)propanoic acid. (Gene Ontology, GO_0006547)

Genes (40):
UROC1 ALDH1B1 MAOB HNMT FTCD DDC PRMT2 PRMT7 ALDH1A3 AOC3 ALDH3A2 HAL HARS2 PRMT6 AMDHD1 ALDH3A1 PRPS2 BUD23 HEMK1 PRMT3 HARS1 PRPS1 PRMT8 ALDH9A1 ALDH3B2
LCMT2 ASPA HDC AOC2 ACY3 CARM1 LCMT1 ALDH7A1 METTL6 METTL2B MAOA PRMT5 ALDH2 CNDP1 ALDH3B1

Link: http://www.genome.jp/kegg/pathway/hsa/hsa00340.html
